Organism: Homo sapiens
Source: TFLink, small- and large-scale evidence (part 1 of 2)

Targets (5892):
TMEM217, MRPL47, ZNF140, MZF1, GMPPB, ZNF568, TNS1, FOXO4, ACTR1B, TPRKB, CDC16, MALT1, TTBK2, ITPKA, ZCCHC4, ATF3, JMJD1C, ETV4, SRP14, ATXN2L, PLAT, DCTN4, LANCL2, CCT7, TMEM53,
RIC8A, MBOAT7, NPC2, ZNF577, KIF20A, ZNF875, PHOSPHO2, LYRM7, MASTL, MKI67, ZFYVE27, UBE2B, KIF9, GPATCH1, ZNF707, GLMP, INTS1, PPIH, IMP3, FAM222B, ELAC2, WASL, PSPH, TIMM8A, CARM1,
MYO9B, KPNB1, POT1, SNRNP200, TOR1AIP1, NDUFAF3, SC5D, C16orf95, RAB27A, PAK1, BCAS2, DNAJC13, OXNAD1, INTS2, ACBD5, EIF3E, TOR2A, DHX38, QRICH1, SUMO2, NDUFA6, KATNAL1, ZNF497, SMARCA2, REL,
SUCO, RAD51AP1, ATP1B1, CKAP5, GPRC5B, DGUOK, SAR1A, LRRC40, AGPAT5, NDC1, TEX2, ZC3H18, ZNF846, COX15, CS, SYS1, EIF2A, ZBTB43, ATF7IP, ABCF1, MRPS23, TTC23L, PUS1, MMP24OS, KIFC1,
ZNHIT1, RMI1, LYSMD1, RNF149, AP1S2, SSBP1, ANP32B, ZNF670-ZNF695, PNPLA6, PRIM2, RFX2, CCDC15, PDHA1, HECTD2, FBXW2, PNO1, SCNM1, ERCC1, KBTBD4, RAB13, ANG, SMC6, TRIM36, PLRG1, AASDHPPT,
TAF7, ACAP3, COA6, SCAND1, TXLNG, TICAM2, ZNF345, AATF, HYAL3, BSDC1, ZNF324, XPO1, CBFB, ALG13, ARRDC2, POLRMT, LMAN2L, PRIMPOL, ZDHHC17, SPARC, BCAT1, SF3B4, PECR, PSMD5, PRR14,
PDAP1, ERRFI1, DPH7, WHR1, C4orf46, CKS1B, ETFDH, POLDIP2, ARRDC3, ZNF202, TUBB2B, EIF4B, HSPBP1, VAV2, BTAF1, CASP9, TRUB2, PGAP3, ZER1, CBY1, PYCR3, LRPPRC, POLQ, ATXN7L1, GNPTG,
TMEM69, MGAT2, PIERCE2, PDE8A, NUMA1, RNF187, AKIRIN2, CCDC150, ASAH2B, MAD2L1, TNFRSF19, FBXL3, MIS18A, RPA3, FBXL9P, ENTPD7, SPIN3, EBP, TMEM143, CYB5R3, MT-ND5, REEP6, DPYSL3, FAM156A, ANKS3,
CPAP, ENTPD4, TTC31, RPL22L1, MTHFR, CNIH3, ELOC, PPIF, INAFM1, SLC39A1, PRMT3, GMPPA, CALCOCO2, CLCN7, MTCH2, FANCI, PPP4R3A, USP5, ZBTB44, THOC5, NEDD1, C19orf53, PNRC2, CAD, UNC50,
SCAPER, ERCC5, ASXL2, PAK1IP1, RECQL, ATP6V0A2, ZBTB9, COPS5, DIABLO, NAA80, DNMT3B, SYNE1, RLIM, GNPAT, SMPD4, SEPSECS, VCP, EXOSC10, UBAC2, RCAN1, YBX1, CNN1, ZSWIM8, ANKMY2, MRPL18,
METTL25, CCDC97, TMEM141, MORN3, TNFAIP1, TAF5, TRAPPC2B, AIMP2, ENY2, PEX11A, UPF2, WASHC5, ZNF675, TMED9, DUS2, MRPS28, NOC3L, NR1H2, SNRNP70, HEMK1, ZNF627, TBC1D24, RNF167, DEK, MRPS30,
DORIP1, ABCG2, PHF6, SLC7A6, CDC25A, SDSL, SPTAN1, TMCO4, GDI2, COA3, TAF9, NUP214, DMTF1, TENT5B, DTL, DCAF16, CNNM2, CD164, ZNF165, CLXN, PSMG2, GON4L, TRAIP, WIPI1, DEPDC4,
RRP15, UQCRC2, PPP1R3F, CTSL, CCT6B, RBM4B, KAT8, ZNF148, DDIT4, RUSC1, ACTN3, CCT2, MRPL39, HEXIM1, WDR93, EEF1AKMT4-ECE2, C17orf58, TCEA1, PSMB3, HIKESHI, PIGU, SH3BP5L, RBM23, CLN3, FBXO8,
KAT5, ACBD3, SMIM10, PARD6B, COMMD4, GNPNAT1, GINS1, EMP1, SLC38A1, RFWD3, UBE4B, SPSB1, SCAF1, FKBP5, CDCA2, POM121, ACYP2, DMAC2L, PC, TOMM22, JPT2, NTAN1, CFAP20, SNAP47, SLC9A5,
RPP40, TMF1, R3HDM2, NR3C1, FNBP4, SOX6, RHEB, AARS1, MSL1, RPS16, ESCO2, ZFP91, RNF220, XPO6, SLC39A10, H2AC20, SNRNP48, TSR3, PPIP5K2, BRAF, PA2G4, CASP8, RPS15A, DHRS7B, HAX1,
CLIP1, FBXW11, RPA2, ZNF8, MPHOSPH6, CEP295, GEMIN5, PFKM, ABCB6, DNMT1, HES4, MLH1, RTN4IP1, DDX47, FZD5, CCDC59, THAP6, CD44, TRIQK, BBIP1, TRMT11, SFR1, SHQ1, FITM2, IL13RA1,
RPSA, TMEM68, TAF1A, MAGI3, SPICE1, ORMDL2, ZNF85, NOP16, CYP46A1, CHD4, NUFIP2, ZNF559, RAB8B, SELENOH, POLA2, NUCB1, NTAQ1, ZNF44, TCP11L1, METTL17, RPL39L, TFPT, PPCDC, CENPK, NUBP2,
ISLR2, SMCR8, NFKBIE, SUPT6H, SLC39A9, C15orf40, PAAF1, PPP2R3C, SHLD2, VPS39, SEC62, MT-ND3, MRPL19, CCDC30, RBM18, ORC2, ELP6, TAF1, H2AC6, CARD8, UQCC3, SETD7, GOLPH3L, FZD2, TLNRD1,
AFF4, GIN1, VAMP2, NYAP1, VILL, CHCHD2, NARF, DNAJB11, ADCY6, PABIR1, FKBP14, SLC25A25, CDC6, SIAH2, CHCHD7, CERS6, SERTAD3, NCOA2, CENPM, CDC23, ACYP1, QPCTL, IGFLR1, RBBP7, SLC35D2,
ING5, LYRM1, CEP55, PLGRKT, EEF1G, NAB1, SCYL3, ATG13, CDC40, ATAD2, ZNF775, PPP1R35, WEE1, IL1R1, EIF3B, CARS1, RPL32, TRAPPC8, PRKAA1, DRC4, HLTF, ZNF574, NCKAP1, GATC, CENPU,
RPL41, NAA15, SLC7A6OS, INCENP, ZNF35, SPINDOC, ADRM1, ANAPC1, TPR, CLPB, CENPX, ZNF117, NDUFS3, SIAE, ACD, CAB39L, XPO5, NOD1, STARD7, DAG1, TMEM160, NAP1L1, SPRED1, GOLPH3, HSPA5,
SRSF10, DYNLL1, TEX30, MIA3, UBA52, FRG1, SIPA1L1, SRP68, ZNF263, WDR62, HMGN2, DYNLT2B, MUL1, PLD1, MDM4, SYCP2, CLPTM1, EIF5, PELP1, OAS3, BARD1, DDX39A, NFIC, KDM1A, MSL2,
SOX7, SGO1, NUDC, C5orf24, MSH2, BRCA2, CEP162, ZSCAN9, NDOR1, METTL13, IQCC, FBXL5, NCK1, COPRS, ADGRG1, DTWD1, NDEL1, CISD2, PSMB5, RANBP10, PARP3, SH3TC1, CDK13, CD109, ACVR2A,
BHLHE40, ZNF688, CUL5, RNF150, TEDC1, BCL2L13, FAM227A, TP53BP2, PGAP2, HELQ, NICN1, CENPH, TMBIM6, ATG12, ZNF614, PARPBP, BBS5, HNRNPH2, BAZ1B, SUCLG1, MYC, UFM1, CALR3, RWDD1, NECTIN1,
CREM, TMEM123, INPP5B, ATP6AP1L, SMIM26, ZNF530, BUD31, SKIC2, ZNF70, ORMDL1, CNTROB, ZNF133, KLHL21, WRN, POC1B-GALNT4, RAB11FIP2, ZNF808, FBXO36, RMND1, ATP6V1B2, CDIN1, SVBP, XRCC4, SKP2, IPO5,
NABP1, COPS7A, ABHD2, ZNF66, DACT1, MPV17L2, GTF2F1, QRSL1, TYW5, VAMP1, VRK1, PUS10, ANKUB1, TTC12, ATL2, PSMB6, ZNF197, AK6, SWSAP1, ZNF681, ZNF543, PRR11, HSPA8, RPL23, TRIM52,
NUDT1, YTHDF2, NEMF, COX7B, CGGBP1, PPARD, NDUFA7, IVD, NMT2, ZNF26, GMDS, FAAP24, SPATA2, COPS8, TRIM37, ADAM17, LRRC45, GTF2IRD2B, PRRC1, DST, POLR1B, GOLGA7, CYB5R1, SLC9B1, TMEM59,
SNX2, ZFYVE1, DDIAS, SEC24C, MPHOSPH9, C12orf60, OTULIN, TENT2, ATP5IF1, PBRM1, MCEE, ZNF317, ZNF90, OGA, SLF1, NFATC4, COX10, THOC6, LIG1, LNPK, SINHCAF, CRYZ, ZBTB11, OLFML3, ATP5F1A,
SFT2D1, ANKHD1-EIF4EBP3, ZNF266, TTLL5, ALYREF, BAHCC1, LIN52, MED1, WDR43, KIF20B, ATL3, OCIAD1, NDUFS7, HYCC1, KLHL23, CENPBD1P, ZNF598, MED24, DUSP16, MCMBP, SOAT1, COPB2, ALG8, ST3GAL3, INTS12,
PPIE, DDHD1, PRMT2, AZI2, KRIT1, PIN1, LRSAM1, CHCHD5, DUS4L, MT2A, RPS26, PCGF1, RPL24, MTHFD2L, WDFY3, UBE2T, TCERG1, VPS26A, USP35, USP48, FRZB, STPG1, RSRC1, KIAA1143, GUCY1B1,
TEF, RNMT, INTS9, CDK2, POP5, DIS3, UHRF1, FAIM2, RELL1, SAAL1, HASPIN, PEPD, RCN3, PDF, TMEM129, SPATA33, RPAP2, LRIF1, LETM2, EAF2, ATP5MC1, ZW10, LSM4, C14orf119, CEP120,
SUPT3H, ABI1, CENPF, STRN4, FAM222A, ATAD3B, B2M, ASH2L, ARHGAP5, KANTR, CCDC152, MEF2A, NIPBL, ZNF461, PGAM1, UBE2R2, VPS35, SET, NDRG4, ERN1, MBIP, ESS2, IGBP1, WLS, H2AZ2,
NDUFAF4, SLC16A13, TMEM18, ANAPC10, EIF4ENIF1, PTBP1, BUD23, CFDP1, BTG1, COPA, SLTM, ZNF106, SAC3D1, CDCA4, MACO1, ARMH3, PGK1, H3-3A, SLC25A40, ARL4A, TRIR, RCC1, POP4, PIN4, RAP1GDS1,
CHD2, KIRREL3, USO1, RNF6, QNG1, CUEDC1, OS9, RMI2, TXN2, NVL, BNC2, ARL14EP, BRIP1, NMT1, GPALPP1, NOA1, MAPKAPK5, FUT4, SLU7, MTRFR, ARL6IP6, POLDIP3, OPA3, RSRC2, TRIM26,
SAP30BP, KAT14, EPM2A, CDS2, C7orf25, KRTAP2-3, RFTN2, ZNF506, NDUFS8, MPHOSPH8, TEX10, RPL9, RBM19, PDZD7, SARNP, DDX55, ARL2-SNX15, NPHP1, RNF5, RNF139, NDUFAF8, CHAC1, ATP6V0A1, EXO5, CNNM3,
OSGEPL1, TARDBP, RIOK2, TRIAP1, PIM1, RPL6, FBLN1, PES1, GLO1, ZNF580, SIRT6, CRIP2, NLRP14, SPCS2, THYN1, SAMHD1, ADAM10, TRMT5, WNK1, MNS1, HNRNPU, CLN6, UMAD1, FTO, EXO1,
RBM5, RBM17, MAD1L1, DCAF7, ZNF195, EIF4G3, GALNT2, RUVBL2, FOXN4, DNAJC7, ABCA7, FAM13B, COQ7, UVRAG, HINFP, CKS2, AIDA, KRCC1, CCDC106, RNF13, MRPS25, TRIM35, CIAO2A, ZMYND12, PSME3,
NUP107, KBTBD8, ENC1, LMBRD2, TMEM11, CIT, TCAF1, ATP9B, BDP1, GAS7, CIMAP1C, HGS, WDR7, TMEM170A, SMG8, RPAIN, SLC35B3, KIAA0319L, SLC39A3, CENPN, YJU2, NSD3, EEF1AKMT1, MSH3, PTRHD1,
TSNAXIP1, PMAIP1, USP31, PSENEN, PHTF1, USE1, CTDNEP1, CHAF1A, NPR2, OAF, FDXR, PRPF40A, TYK2, RAB8A, SCAP, PTP4A1, TSTD2, LRRC8A, ATP5F1B, TSPYL1, PICK1, EIF2B2, MEGF8, H2AC7, KPNA2,
ABRAXAS2, UBN1, FAHD1, PRPF4, PPIG, DEPDC1B, CASC3, CLNS1A, TIMM9, PCGF6, ZNF443, RPL10A, MRPS15, ZFYVE21, DCAF8, CNBD2, UBE2V2, CLDND2, AURKAIP1, COX7A2, IFI27L1, PLSCR1, KIF18A, NAXD, SUPT7L,
CC2D1A, DDX49, PRKRIP1, CFAP43, CCNI, SLC43A1, TBC1D10B, SLC25A36, FLCN, UBE2D3, RMDN3, SGCE, ACCS, ARF3, CFAP298-TCP10L, DCTPP1, ZNF346, HYLS1, TSPYL2, KIF15, ABCF2, BUB3, POLD4, ZNF615, ERGIC1,
ZMYND19, ATG7, RBM12B, AARS2, CELF1, YIPF3, CASD1, CENPP, YWHAG, BIVM, TMEM65, FAM185A, APOBEC3D, DESI1, GPN3, BLOC1S6, HINT2, TTLL12, CDC45, NAIF1, TEKT2, ARHGEF17, AP3M2, OSTM1, CFAP91,
HCFC1, ANKIB1, KLHL27, C21orf58, TUBA1C, CABIN1, RUNDC3B, SSBP2, KCTD13, SCFD2, ZBTB41, NUDT15, PPT1, H2BC9, NELFE, CD9, GTF3C5, USP15, PHYH, ZNF766, BLOC1S5, KIF11, PRPF3, STOML2, NT5DC3,
SUGCT, HAUS5, MFSD8, SPRTN, EEF1AKMT4, DYNLT4, RPL7, ADAT2, GRB7, ACSS3, HJURP, LY6G5C, GPN1, MRPL34, NXF1, TFPI2, FAM174B, SIPA1, PET100, SLC15A4, SLC44A1, TMEM186, ZFPL1, MTCL3, GOSR1,
RRAGB, ZNF365, LAPTM4A, COPE, ZNF391, TSEN15, MAFF, FAF2, MGAT1, TCTN2, ACP1, S100A6, NT5C3A, RBM14, MARCHF7, FAM227B, TM2D2, BYSL, PPP1R10, SPON2, PURA, BORCS7-ASMT, NFYA, RTRAF, SPOP,
HDAC11, ERI3, MAP3K10, TNPO2, POGLUT1, SNRPG, DHX29, C11orf24, INTU, ZBTB10, MRPL49, ZNF436, MNT, PPAT, MYH9, NUP153, OSTC, AAAS, CFAP144, SFSWAP, TXNDC12, NFATC3, PAN2, MRNIP, THAP2,
IQCH, CCPG1, MSH6, PSAT1, ZNF239, ODAD3, PPWD1, ZNF100, WDR31, PRPF39, CCDC28A, C1D, KAZALD1, SFPQ, P3H4, XKR6, PATL2, STT3A, CCDC51, OTUD6B, KLHL7, HIGD2B, PBK, ZNF587B, IFT57,
FBXO4, GPC1, ZNHIT3, GFI1B, DDX24, CEP41, MRPL42, SNX21, NSUN6, COXFA4, KDM5A, COX5A, RPS6KA5, HERC1, R3HDM1, PDE7A, YTHDF3, SPNS1, NCAPH2, AUP1, MAX, POLR2K, RPL11, GRN, NBPF1,
PPP6C, EIF1B, MITD1, ARHGAP28, MRPL28, ZNF785, POLH, RND3, RPS15, SLC30A5, NUP35, FANCA, CPSF4, EP400P1, TMED7, IDH3B, ZNF407, WWP2, MSL3, RPRD1A, NUCKS1, TIMM21, GPANK1, MCU, HNRNPUL2-BSCL2,
SPAG9, YAE1, ZNF573, IFFO1, LIN7A, SCNN1A, RAD18, SPATC1L, NFYC, RDM1, ZNF287, PFN1, IPO11, NOL10, GPATCH11, CRY2, IL4I1, GNE, VPS25, BIRC5, FRAT1, CLK2, DARS1, TIMM17B, MANF,
ATF2, NUDT16, FAM81A, HDAC4, ITGB1BP1, TOMM40, C1RL, PTOV1, GPSM2, LCMT1, RPL7L1, GGH, ITGB1, HAUS3, HADH, KIF1B, PSKH1, SAMD10, MAPRE2, TYW2, LARS1, LTO1, MYLK, NUDT19, ANLN,
GINS2, ZNF605, CAMKMT, ZDHHC5, FKBP15, TRMT6, POLK, TK2, PIF1, PLAA, CEMIP2, DCP2, PIWIL4, ZFYVE16, JUND, MAPK14, C12orf76, GOLT1B, SLC10A7, ZKSCAN5, USP38, MPG, PNPLA8, GSTA4, DIP2A,
SHMT2, CLDND1, INTS14, TSLIG3A, BMAL1, CNPY4, ACAP1, EPC1, DLGAP5, GARS1, GPATCH4, ENOPH1, ADAMTS4, CEPT1, GALE, ARMH1, ZNF224, ERMP1, HSPA1B, ACAT2, SLC35A5, C2CD2L, C18orf54, UNC45A, ANKRD49,
KHSRP, LRP6, PRKACA, PINX1, RGL1, DNTTIP2, KCTD21, DNAI7, ASF1B, DHPS, MMP2, TBC1D19, ERV3-1, MTFR1, MIIP, NDUFB5, POGLUT3, MRPL48, ZNF672, RETREG2, WIZ, RBCK1, MORC2, CAMK4, E2F8,
EVI5L, HSF2, FXYD5, UGDH, HMGCR, TMED10, KANSL3, ID3, CCDC124, USPL1, TUBB3, DGLUCY, TMEM208, RXRB, LBH, TPGS1, BPTF, CHTOP, PROSER3, TRMT61B, SALL2, DIAPH1, BRAP, ALG11, ZNF830,
ABCB8, NEIL3, UCHL5, SRGAP2, SF1, RAB11B, RLF, SLC38A2, IPPK, GGA1, AMDHD2, RASGEF1B, CYB5A, SLBP, TCOF1, TRAPPC9, NEDD8-MDP1, ZNF613, CLCF1, PYROXD2, RPUSD2, PSMC4, MAP2K7, DLG4, RGL2,
RNFT2, SLX4IP, FAM53C, SRRM1, XAB2, TBC1D17, VKORC1, KDM8, SCO2, NBN, WBP11, PIGP, APC, SUMF2, NOL7, TOMM7, TMEM97, SLC49A4, ITPRID2, SMIM14, PPP1R3D, NUFIP1, MRM1, ZNF689, ZSWIM1,
ANKRD42, TPRA1, TLE4, WDR89, C1orf35, CFAP210, CXXC1, USP45, NGDN, TACO1, RANGAP1, WDR83OS, TCTN3, CCDC28B, CSNK2B, PROKR1, STX18, CCNA2, PRKCZ, RGS14, ABL2, BRD9, MBNL2, ARFIP1, ZNF221,
RPS18, CCDC157, MATR3, AJUBA, TRAFD1, POC5, RPUSD1, STX10, GPR180, SNRPA1, MTRF1L, CHEK1, SCFD1, REXO1, WASHC4, ARFGAP2, MRPL17, CCNE1, GPHRA, COQ6, TTC3, RBM25, GLRX5, FSAF1, DBR1,
SETD1A, CDKN3, CEP57L1, CCDC167, DEDD2, ZNF678, LCA5, CSKMT, GTF2E1, GDF15, MACROH2A1, CDCA3, IFT140, SPOUT1, FGFR1OP2, EVC, ANKRD13C, PLA2G15, PSMD4, GPR19, POLR2H, VCF2, PCSK4, TNFRSF10B, HOXB5,
DCAF6, ZNF248, LIAS, LARP1, ZNF57, PPP2CA, TINF2, RAB5IF, HDAC6, SLC25A3, ARMC5, JMJD6, USP4, CBX3, DDX23, ZNRF3, THBS3, SNX4, FBXO24, CPEB4, AKR1B1, FAM193B, ZNF584, ZNF10, PRADC1,
KBTBD6, DUSP3, DCK, SEMA4C, CFAP54, SLC25A12, HDGFL2, CPOX, WDR54, PCBP1, SCRN3, SUPT16H, DGAT1, ABCB9, HNRNPK, DENND2B, TXLNA, TNK2, TTLL9, DFFA, TGFBR1, CBLN3, CAMTA1, PSMA5, MRPL51,
NFKBIB, CHURC1-FNTB, NAA16, PPP1R8, SH2D6, DDX39B, DPY30, CASP2, ERP29, ARL16, FARSA, NFKBIZ, ZNF670, ZNF585B, RCHY1, UBE2J1, LYPLAL1, MORN2, RAD54L, SH2B1, MTMR9, NDRG2, CEP68, PGAP1, ELP2,
RBSN, ARHGEF19, C6orf58, EMC3, UTP3, BCS1L, CDC5L, TDRD7, ZFC3H1, SLC25A28, MCRIP2, GNB5, GATA2, RBM7, CENPL, LBHD1, FIZ1, IFT74, KIAA1191, PRKDC, MYADM, PSMD1, PREP, ARHGAP11B, IL5RA,
ZNF354C, NSUN2, RC3H2, KCTD14, SMAD4, TNRC6B, DYRK1B, EML1, ZNF776, BIRC3, CEP290, ZNF257, GAR1, BCAP29, GORASP1, CADM4, TIMM8B, SF3A3, SRSF4, WNT5B, VPS26C, CUTC, ZNF227, MED13, CENPC,
FBXL20, LAP3, CCDC191, FUS, CTNNB1, MFF, CDC26, GDF5, RABGGTA, C2orf81, HNRNPR, ABI2, RNASEH2B, C9orf43, HNRNPA0, ELAVL1, KIAA1586, CSRP1, TOM1, RTEL1-TNFRSF6B, ZWINT, ERCC6L, SPECC1L, EIF2B1, NXT1,
PICALM, TM9SF4, STPG2, MEN1, OCEL1, CERS5, IFT172, PIR, METTL9, AAK1, AP4M1, POMT2, ZFP36, VPS29, LPIN2, XRCC2, FIGNL1, POGLUT2, CEP78, LMNB1, BZW1, KXD1, RANGRF, SMIM10L1, H3C1,
FBXO33, WDR90, UBALD2, CEP76, FAM3C, SHPK, CORO1C, APOBEC3B, FADS2, ZNF273, POLB, MARS1, SETD6, ZNF721, EIF2S3, EMG1, NDUFC2-KCTD14, ZBTB37, NOL6, ECE2, CLUH, SRSF9, VPS41, UBAP2L, H2AX,
CDC25C, GPATCH2, PABPN1, SRP9, RSU1, NUP58, SLC25A51, TEAD2, GBF1, HINT3, S100A13, TSHZ3, PEX11G, G6PC3, PPP2R1A, ZNF32, GLE1, CHTF18, ISOC2, ILK, KLHDC3, CHD1, TJAP1, TNPO1, MEGF9,
SDCBP2, GPC2, POC1A, H2BC15, NIT1, GART, FAAP100, GLB1L, SESN1, THAP1, PMP22, TRIM44, KIDINS220, PGP, MANBAL, HOMER2, STX5, SEC24A, NKTR, UBE2C, AK8, MAPK7, NOP9, LGALS3BP, PMEL,
DUS3L, SLC30A6, LDOC1, LDHB, RBBP4, ZNF524, APTX, FN3KRP, RPS2, UBE3D, SLC1A3, MST1, C11orf98, CCT5, LETMD1, SEPTIN11, LTV1, CDCA8, CPS1, ZNF646, DBP, UBE2N, SEC22C, EHBP1, KLHL8,
STMP1, MGME1, RAD17, JUNB, CHMP4B, REXO4, RBM15, TRAPPC6A, KIF14, RFC4, AOPEP, LYAR, CEBPZ, FMC1, VPS52, SLC35A3, RAVER1, FMR1, TOP2A, ZNF225, GRK4, ACOX1, ODC1, CHLSN, EXD2,
ADCK5, MRPL27, ARFIP2, ITPRIP, ZNF501, FBXO22, HERPUD2, CNOT10, TMUB2, VIM, DRAP1, DBI, MAP3K3, RPLP0, DHX15, C1QTNF9B, GLYATL1, TBX3, RARS2, AVPI1, LAMTOR4, FANCL, MAGEH1, LDAH, KNL1,
CENPI, DPF2, MAGT1, ITSN1, C1orf74, KLHL9, DDX50, MMADHC, PSMD14, VAPB, INIP, FAM76A, RAP2A, MAP3K14, DPH3, HSPE1, TRAF7, MGST1, VDAC2, EIF4A1, APAF1, DCAF10, VPS45, EAF1, ZNF214,
DALRD3, ARL13B, TTK, NEK2, LZTR1, RBM6, MAPK1, EPHX1, ZNF83, CLCN5, CCND3, ZNF431, GRB2, POLR3B, KMT2E, RPS6KB2, IRF2BP1, SETD3, NOL9, MAPK6, MID1, CCDC71, ECH1, DDX21, FER,
SHLD1, YAP1, FOXJ1, ALDH6A1, BZW2, PPIL1, FUBP1, TDG, AP3B1, NR1H3, DPY19L3, ZNF408, SF3B3, PNRC1, PPIL4, MRPL53, RRM2B, FHIT, DCAF15, BTF3, TFDP2, SMG5, PEX11B, ADHFE1, VMA12,
C19orf38, NUP85, LRCH4, ZBED5, ATAD5, CEP135, AKTIP, CDCP2, TWF2, LRRC23, MUC12, RPS12, ACTR6, FKBP2, BMS1, BLCAP, ZNF563, ZSCAN26, VAC14, AKIP1, DBF4, DPYSL2, CNGA4, DOP1B, REEP4,
ZNF566, ZNF551, MORN4, SEC22A, TXNL1, RPS3A, LCLAT1, EIF3I, CDKN2A, TMEM39B, OCC1, MAP3K6, ZNF668, SEPTIN7, ACBD7, NUP42, LXN, KANSL2, DHRS4, RRP12, USP21, OBI1, PPM1F, MYO9A, TCF3,
CENATAC, SNX32, WDR4, EDC3, CLIC1, RAB1A, ZNF260, RABL3, CFAP298, GLUD1, LLGL1, MARCKS, SRRD, SLC50A1, PIGQ, SCAI, FADS1, EXPH5, MTCL2, ARF1, ZNF146, XRRA1, ALDOA, ELOB, DNAJC2,
BNIP1, ATP7B, LYRM4, SLC24A1, CEP20, IGF2BP1, ARPC5, CDK2AP2, SIPA1L3, TEFM, B9D1, PRKCH, SRSF3, NR4A1, UBL5, H2AC25, BRMS1, SS18, AHCYL1, FAM133B, UGGT1, TKFC, TGIF1, POLR1E, PIPOX,
SEPTIN2, HARBI1, MPLKIP, WDR76, RPS17, CCAR2, CLK4, TNKS, P4HA1, PDP1, RBM42, ST3GAL2, EWSR1, UBXN11, CPSF2, TADA1, GOSR2, ZNF576, NSRP1, PACRGL, CSDE1, RBFA, TMCO1, ING2, SENP1,
EIF3A, HSPH1, PNISR, RSRP1, DDX11, PITPNM1, NUP88, PPP2R5C, FAP, IFT27, PON2, PIK3CB, LENG8, KCTD9, ATOX1, CCSER2, TM9SF1, NPC1, XRCC6, TRAM1, RNF227, ZNF532, LRRC14, MRPS10, NUCLEOLIN,
VCPKMT, NELFA, KPNA3, PMS2, OGFOD1, PNN, ATP13A3, SEMA3B, STARD10, INHBE, PTCD3, EXOSC8, ZNF343, WDFY2, CEP152, PPP1R21, ZNF33B, WDR18, HAGH, CAPZA1, OLFML2B, FBXL17, MPC1, YIF1A, HIBCH,
MFSD11, TRIM33, RFX3, TMEM167A, ASPM, SEC24D, PARP2, APMAP, H2BC13, RPS9, PSMF1, RAB5A, IMP4, CAPS2, ZNF2, RPS11, ATP2A1, TMEM45A, POLD3, MCCC1, KLF4, H2BC4, CAP1, ZNF567, GNL3,
DNAJB4, EPB41L5, ZC3H7A, PARG, MMP16, TRIM41, FAM229B, AHCTF1, ING3, RAD1, ZNF274, ADAM15, ZNF684, MCTP1, BUB1B, GATAD2A, MTR, C11orf91, NRM, ERC1, SUPV3L1, TMEM187, CEP95, TMEM74, FANCD2,
MRPS12, DNAAF8, WDTC1, C14orf93, LAMP1, FOXRED1, JPT1, RBM34, PRXL2B, TRIM11, INTS11, SYMPK, UBA1, ACTMAP, ABT1, WDR1, LYPLA2, NSUN3, TRIM23, EID2, SPATA17, MYO19, ARHGEF40, AMPD2, PIGC,
BRIX1, IKZF4, NEK11, HEATR5B, MAD2L1BP, C11orf68, EPB41L2, ZNF184, TSC1, TMEM101, MYBL2, TFCP2, ALG10, RPS6KC1, C12orf57, CDK5R1, RAMAC, RFC3, PABPC1, UBB, ZNF93, CSTF1, NDUFA3, ATE1, BRCA1,
LSG1, COX20, TAPBPL, DTYMK, SCAMP1, DHX57, SCAMP3, SBNO1, MAPDA, ZBED6, NUDT5, PPFIA4, SLC25A6, NACA, ZNF101, SELENOI, ACTR2, U2SURP, YOD1, SLC35B2, DDX31, YAF2, HNRNPA3, GSAP, MCCC2,
PLEKHG2, SCLT1, LNPEP, EXOSC1, ICE2, ZBED8, PDZD11, MIEF1, NME9, TBC1D16, GNAZ, POLR2E, DELE1, HMGB3, ZNF142, USP40, NUDT6, DZIP1L, SRRM2, LSM14B, ZNF507, UQCR10, CHP1, ZNF211, SMC1A,
TBC1D2, MRPL4, PDCD7, ZBED8L, CWC25, DCUN1D3, SPRYD4, ACTN4, STIP1, H2AC11, ABHD18, CCDC83, ZSCAN23, C2orf92, FKBP10, BECN1, SLC25A11, AKAP11, PTMS, CKAP2, DNAJB5, SEC63, ENTREP3, RPL7A, PEX3,
KMT5C, TNRC6A, DNAAF10, ANKFY1, EPRS1, SPIN1, ZNF653, C20orf96, EI24, AGAP1, SYAP1, NCEH1, VRK3, SNX1, USP2, TMA16, RBMX, JKAMP, WAS, UFD1, METAP1, EIF3J, CEBPG, NUDT22, NXN,
XXYLT1, MBD4, EED, PTPMT1, CBLB, ERCC6L2, UBE2F, NMNAT1, DUS1L, ZNF586, MEX3C, ATRAID, UPF3B, ZNF789, AP5S1, KCTD7, ZNF592, ZCWPW2, ELP5, RPN2, RRM2, CTDP1, SART3, GDAP2, CUL4A,
ADAT1, THAP8, ANXA4, C15orf61, PHTF2, ARPIN-AP3S2, FRA10AC1, PDK1, ZNF254, COMMD9, PITPNC1, GTPBP3, SLC35H1, FAHD2A, MAP1A, ESPL1, ROCK2, C16orf46, TUSC1, ACOT13, SLMAP, ZNF486, TIPIN, ZNF738, ZNF441,
TRIM45, DHX30, ZFP91-CNTF, C8orf48, TOMM5, NUP37, ENO3, ZC3H13, HBS1L, COQ8B, NOM1, DYRK2, METTL1, ATP5F1E, ARSK, TMEM258, MAP1LC3A, ATPSCKMT, CDK5RAP1, RYK, SZRD1, CDC42SE2, N4BP2, TAGLN2, TK1,
OARD1, ATG101, LUC7L3, CWF19L2, ZNF177, EIF1AD, SGO2, TTF1, TTC32, USP8, PAFAH2, SPART, EMC1, ZNF397, PABIR3, LASP1, RRN3, QSER1, TREX1, SLC39A11, PPP1R7, ZNF43, CLK1, FANCE, VMP1,
TEDC2, MTBP, HCN3, MAZ, NDRG1, IBTK, MARCHF3, HADHB, MED30, PHLPP1, MED17, DCAF12, ZAR1L, GLYCTK, FAM117B, ZSCAN2, LSM8, SEC61A1, MEIOC, ZBTB4, MAP3K7CL, MIGA2, RRS1, ARMC1, TXNDC16,
BOLA1, EXOSC3, PBX3, CCDC40, ARID3B, LIPE, ABRACL, GNS, METAP2, XRCC1, HPS5, ZNF320, ZNF143, ATG9A, ARMC2, L2HGDH, PPP4R3B, C5orf34, NFXL1, RPS6KB1, SACK1D, EPOR, HNRNPF, BOD1L1, CHERP,
PHKG2, FIGN, MCM2, EMSY, TZMP1, LRRC46, SETDB2, SKIC3, MARF1, AMER1, MRPS14, SIX5, MORC3, USP47, SIRT1, METTL15, MRPS21, PPP1R15A, SEPTIN10, ERFE, MTHFD1, SPC24, ST7L, MED9, TMEM209,
AUNIP, BRD8, HMGB2, WDSUB1, NLGN1, RPS23, SPAG5, ZC3H14, PEX39, IRF3, SFI1, RAB3GAP2, RPS5, ZNF669, CBX1, BUB1, PCLAF, SH3YL1, SGK3, HTRA2, MAP4K4, YPEL3, CCDC88A, CATSPERD, FRYL,
UBE3A, ZNF671, NKIRAS1, ETV6, JMJD8, NUP50, KRABD4, TMX2, HEXIM2, PPP3R1, RAB7A, ZNF850, ZNF691, EGR1, USP32, PCOLCE, NOP14, HSDL2, IPO4, THAP4, TRMT112, ADAMTS10, FAF1, TNNI3K, STAM,
ACO2, FKBPL, ZNF726, HUS1, PASK, RXYLT1, CCHCR1, PUM2, SASS6, ANAPC13, PIGG, CEP15, MYEF2, CRTC1, MMS22L, ZFP90, PPOX, PNKP, YWHAH, GLA, NHERF2, SRRT, PKM, CHEK2, LUC7L2,
ZNF700, NID2, HSPA14, GPAM, KLHL36, ERAL1, GCN1, ZRANB2, SVIP, TMEM91, CENPT, CDIPT, CREB1, ARAP1, PPIL3, FCHSD2, LIG3, DONSON, ZNF736, SLC39A7, PDGFRA, LIX1L, IFT80, ODAD1, DHTKD1,
SLIRP-OT1, CDO1, DHFR2, DAB2IP, RPS19BP1, POU6F1, NCAPD2, APH1A, TMEM109, ISCA2, IRF2, ARL5B, KNTC1, TXNDC15, COPZ1, CDK19, CIMIP5, FOXM1, ZNF622, HSP90B1, DDX51, CFAP300, NRDC, RNH1, NR4A3,
SLC75A1, RPS4X, MICOS10, ZNF747, ALDH3A2, TCF7L1, BUD13, MASP2, DNAJC27, MORF4L2, SRP54, ANGEL2, SFT2D3, TXN, CISD1, ANAPC5, PMM1, TMCC2, GYS1, DPY19L4, SMYD5, MED19, ANAPC7, RIMOC1, SMG9,
TIMM17A, AAGAB, RNF168, MAN1B1, SNRPD2, LAS1L, ADGRF3, DPH6, MON1A, SRGAP3, FAM171A1, UBL7, TMEM41B, TNRC6C, SF3A2, ZNF41, PLPBP, COQ8A, NEURL4, DCBLD2, ALG1, KLHL17, CPEB1, RPIA, UBAP2,
MGRN1, FBXO43, PPAN, HIVEP1, MROH8, CCNC, UTP23, CCDC142, EIF4G2, C1orf174, GGNBP2, ANKLE2, PLEKHA7, MRPS27, MRPL30, LACTB2, PGBD4, EIF3F, RAD51B, ETS2, SSRP1, ZNF480, ATRIP, PRDM10, FASTKD2,
BET1L, GBGT1, SIVA1, STRN, HOXB2, DCTN5, GSS, ANKRD45, ZNF619, RNF14, NEK9, CDC42EP1, LAMB2, TCEAL4, RNASEK, TOMM70, ELF1, PFN2, DLC1, CIAO2B, POP7, TANK, SLC17A7, HAT1, RPL27A,
DUSP18, RPL22, HNRNPD, EPB41, CCNF, LMNA, ZMYM1, APEH, CCDC77, LIN54, ATF5, PIK3C3, POLR1G, CNN2, TRIP12, PGBD2, BRME1, MDN1, SF3B1, E2F2, SNX8, NCOA7, GOLGA4, FAN1, CCDC138,
YWHAZ, POLR1F, CDCA7L, WTAP, GTF3C2, CC2D2A, ZNF805, MRPL10, TARS1, MINDY2, RBBP5, HRAS, ATM, NAGA, TREX2, TMEM147, NUP205, NME2, GINS3, CDKL3, RGS3, RRAS, CDKN2C, KRTAP4-6, ZNF544,
QARS1, PPM1B, PARK7, NOC4L, RIN1, MAP3K11, LMAN2, TMEM230, UBE2L3, CPT1A, MATN3, WARS2, FAM161A, HMBS, PLEKHO1, CD22, GUCD1, ZDHHC24, MRPL57, STK16, SP1, DGCR8, ZNF687, BTG2, CKAP2L,
SMPD1, LAMA2, CWF19L1, C17orf75, RPRD2, PDIK1L, INO80B-WBP1, BLOC1S1, THAP12, AP4B1, SEC11A, NANS, MLEC, NCBP2AS2, CPNE1, ZBTB5, IFT88, NDUFAF1, PANX1, KLF7, TNPO3, FBXO46, XPC, PIGK, NUP54,
C7orf57, SYS1-DBNDD2, WASF1, PCMTD1, ASB3, SIRT4, ZKSCAN4, SNF8, NDUFA10, TTC39C, MARS2, RPLP1, AKT1S1, KHDC4, GAS2L1, TMTC3, GNPDA2, TOB2, GRID2, SEC24B, MMUT, RAB33B, MED22, RBM4, CARS2,
ZNF251, SRSF7, TACC3, ATG3, NUF2, METTL4, PGD, TMEM256, AFG1L, ATAD3A, RPS7, KCTD16, DNAJB1, PRCP, TNFRSF10D, SDF4, GPX4, SLC37A2, ETFA, EXOC7, OGT, RAB5C, PDIA4, COPZ2, NFX1,
BIN1, EDEM3, ZNF799, PTGS2, GPI, SF3B2, TUBGCP3, THOC1, ZDHHC7, BAZ2B, MCL1, PDS5A, NEK1, ZNF565, PPP2R5E, MLLT6, ARHGAP4, FBXL19, TBC1D22A, DCP1A, CLTC, DNAJC9, BLOC1S3, CSRP2, ANKRD50,
ZNF606, TOR1AIP2, NGRN, SLC35F6, ZNF284, CCDC90B, TNKS2, SERPINB8, SRGAP2C, SEMA5B, MAPKBP1, CWC27, TUBD1, ZNF215, TMTC1, EIF2S2, FICD, DAD1, SDHAF3, MRPL14, SCRIB, PDCD6, NHLRC2, TAOK1, BCL2L1,
B3GALNT2, ARIH1, DCLRE1C, PRPF38B, ZYX, SDF2L1, B3GAT3, EXT1, KIF18B, BAIAP2, FAM135A, DMAC2, GALK2, C1QTNF6, ZC3H10, MPDU1, BLVRB, ZBTB38, RNPS1, WDR83, BANP, HSPA1L, ZDHHC16, TRPC4AP, MTO1,
UBE3C, PSMD2, AAR2, SLC22A4, PSMB4, PXDN, CORO7-PAM16, FNTB, STXBP4, TXNDC11, ADAR, LTBP4, C1orf198, NCAPH, IRF7, MRRF, ZNF16, FBXW7, ANKRD13C-DT, RCL1, LFNG, PSMC1, DSE, MARK4, RUSC2,
ZNF502, TPP2, HSCB, WASF2, STRN3, ANO6, ZFP69B, POLE, GAPDH, CDKAL1, RTF2, ADAP2, RERE, ZNF708, ALG5, ODAD4, TMEM205, BEND3, BRPF1, PPP5D1P, E2F3, ZNF701, ZFP36L2, BRMS1L, IMMT

Transcription factor: RBL2 (RB transcriptional corepressor like 2)
